Set: maternal behavior
Species: Homo sapiens
Database: Harmonizome dataset GO Biological Process Annotations 2015
Description: Female behaviors associated with the care and rearing of offspring. (Gene Ontology, GO_0042711)
Link: http://amigo.geneontology.org/amigo/term/GO:0042711
Set type: biological process

Genes (13):
- DBH (dopamine beta-hydroxylase)
- AVPR1A (arginine vasopressin receptor 1A)
- CREBRF (CREB3 regulatory factor)
- NPAS3 (neuronal PAS domain protein 3)
- AVP (arginine vasopressin)
- MBD2 (methyl-CpG binding domain protein 2)
- NR3C1 (nuclear receptor subfamily 3 group C member 1)
- NPAS1 (neuronal PAS domain protein 1)
- GNAQ (G protein subunit alpha q)
- PTEN (phosphatase and tensin homolog)
- OXTR (oxytocin receptor)
- OXT (oxytocin/neurophysin I prepropeptide)
- DRD1 (dopamine receptor D1)
